GO term: ornithine decarboxylase activity
Species: Bos taurus
Database: Gene Ontology annotations
Description: Catalysis of the reaction: L-ornithine + H+ = CO2 + putrescine.
Identifier: GO:0004586
Parent terms: is a carboxy-lyase activity
Aspect: molecular function
Evidence codes: IBA biological aspect of ancestor; IEA electronic annotation; ISS sequence or structural similarity

Genes annotated directly (1):
- ODC1 (ornithine decarboxylase 1): enables, IEA; ISS; IBA

Shown not to apply (2):
- AZIN2 (antizyme inhibitor 2): enables, IBA
- F1MXF0: enables, IBA
